Phenotype: resistance to valproic acid (part 1 of 2)
Species: Schizosaccharomyces pombe
Database: PomBase single-locus phenotype annotations
Description: An increased chemical resistance phenotype observed in the vegetative growth phase of the life cycle in which cells grow in the presence of a higher concentration of valproic acid than normal.
Identifier: FYPO:0007808
Synonyms: resistance to valproic acid during vegetative growth
Parent terms: is a increased resistance to chemical during vegetative growth

Genes whose perturbation gives this phenotype (465):
- gyp3: gyp3delta (deletion, cell growth assay) PMID:37787768
- wdr83 (WD repeat-containing protein): wdr83delta (deletion, cell growth assay) PMID:37787768
- SPOM_SPNCRNA.934: SPNCRNA.934+ (wild_type, Overexpression, cell growth assay) PMID:34984977
- ubp9 (ubiquitin hydrolase Ubp9): ubp9delta (deletion, cell growth assay) PMID:37787768
- bem46: bem46delta (deletion, cell viability assay) PMID:34984977
- rcm1: rcm1delta (deletion, cell growth assay) PMID:37787768
- nup61: nup61delta (deletion, cell growth assay) PMID:37787768
- SPOM_SPNCRNA.175: SPNCRNA.175+ (wild_type, Overexpression, cell growth assay) PMID:34984977
- stc1: stc1delta (deletion, cell growth assay) PMID:37787768
- SPOM_SPBC18H10.05: SPBC18H10.05delta (deletion, cell viability assay) PMID:34984977
- SPOM_SPBC776.06C: SPBC776.06cdelta (deletion, cell growth assay) PMID:37787768
- pfl4: pfl4delta (deletion, cell growth assay) PMID:37787768
- dlp1: dlp1delta (deletion, cell growth assay) PMID:37787768
- vps10: vps10delta (deletion, cell growth assay) PMID:37787768
- gir2: gir2delta (deletion, cell growth assay) PMID:37787768
- clu1: clu1delta (deletion, cell growth assay) PMID:37787768
- azr1 (type 2C protein phosphatase Azr1): azr1delta (deletion, cell growth assay) PMID:37787768
- ght5: ght5delta (deletion, cell growth assay) PMID:37787768
- ncRNA.1343 (ncRNA): ncRNA-1343delta (deletion, cell growth assay) PMID:34984977
- pet801: pet801delta (deletion, cell growth assay) PMID:37787768
- SPOM_SPACUNK4.17: SPACUNK4.17delta (deletion, cell growth assay) PMID:34984977
- ubi5: ubi5delta (deletion, cell growth assay) PMID:37787768
- SPOM_SPAC57A7.15C (uncharacterized protein): pex22delta (deletion, cell growth assay) PMID:37787768
- SPOM_SPNCRNA.628: SPNCRNA.628+ (wild_type, Overexpression, cell growth assay) PMID:34984977
- yip12: yip12delta (deletion, cell growth assay) PMID:37787768
- car2 (ornithine transaminase Car2): car2delta (deletion, cell viability assay) PMID:34984977
- rps1801: rps1801delta (deletion, cell growth assay) PMID:37787768
- SPOM_SPBPB7E8.01: SPBPB7E8.01delta (deletion, cell growth assay) PMID:37787768
- SPOM_SPNCRNA.388: SPNCRNA.388(75-1575) (partial_nucleotide_deletion, Overexpression, cell growth assay) PMID:34984977
- wee1: wee1delta (deletion, cell viability assay) PMID:34984977
- cam2: cam2delta (deletion, cell growth assay) PMID:37787768
- SPOM_SPNCRNA.256: SPNCRNA.256+ (wild_type, Overexpression, cell growth assay) PMID:34984977
- mal1: mal1delta (deletion, cell growth assay) PMID:37787768
- mas5: mas5delta (deletion, cell growth assay) PMID:37787768
- par1: par1delta (deletion, cell viability assay) PMID:34984977
- rpp103: rpp103delta (deletion, cell growth assay) PMID:37787768
- naa30 (NatC N-acetyltransferase complex catalytic subunit Naa30): naa30delta (deletion, cell growth assay) PMID:37787768
- rpl15: rpl15delta (deletion, cell growth assay) PMID:37787768
- SPOM_SPAC17C9.11C: SPAC17C9.11cdelta (deletion, cell growth assay) PMID:37787768
- ago1: ago1delta (deletion, cell growth assay) PMID:37787768
- wwm3: wwm3delta (deletion, cell growth assay) PMID:37787768
- mug15: mug15delta (deletion, cell growth assay) PMID:37787768
- eta2: eta2delta1759-2859 (partial_nucleotide_deletion, cell growth assay) PMID:34984977
- SPOM_SPBC30D10.05C: nre1delta (deletion, cell growth assay) PMID:37787768
- trm732: trm732delta (deletion, cell growth assay) PMID:37787768
- bun107: bun107delta (deletion, cell growth assay) PMID:37787768
- arp1: arp1delta (deletion, cell growth assay) PMID:37787768
- ppk6: ppk6delta (deletion, cell growth assay) PMID:37787768
- prl46: prl46+ (wild_type, Overexpression, cell growth assay) PMID:34984977
- syt22: syt22delta (deletion, cell growth assay) PMID:37787768
- hry1 (cation-binding HHE domain-containing protein): hry1delta (deletion, cell growth assay) PMID:37787768
- rpl1701: rpl1701delta (deletion, cell growth assay) PMID:37787768
- rpl2802: rpl2802delta (deletion, cell growth assay) PMID:37787768
- rps902: rps902delta (deletion, cell growth assay) PMID:37787768
- dpe2 (dipeptidyl peptidase): dpe2delta (deletion, cell growth assay) PMID:34984977
- cap1: cap1delta (deletion, cell growth assay) PMID:37787768
- dcc1 (Ctf18 RFC-like complex subunit Dcc1): dcc1delta (deletion, cell growth assay) PMID:37787768
- dsc3: dsc3delta (deletion, cell growth assay) PMID:37787768
- SPOM_SPBC2A9.03: SPBC2A9.03delta (deletion, cell growth assay) PMID:37787768
- thi9: thi9delta (deletion, cell growth assay) PMID:37787768
- elp1: elp1delta (deletion, cell viability assay) PMID:34984977
- pfk1: pfk1delta (deletion, cell growth assay) PMID:37787768
- SPOM_SPNCRNA.382: SPNCRNA.382+ (wild_type, Overexpression, cell growth assay) PMID:34984977
- rad24: rad24delta (deletion, cell growth assay) PMID:37787768
- rbd2: rbd2delta (deletion, cell growth assay) PMID:37787768
- rpl302: rpl302delta (deletion, cell growth assay) PMID:37787768
- akr1 (palmitoyltransferase Akr1): akr1delta (deletion, cell growth assay) PMID:37787768
- tps1: tps1delta (deletion, cell growth assay) PMID:37787768
- csx1: csx1delta (deletion, cell growth assay) PMID:37787768
- rec14: rec14delta (deletion, cell growth assay) PMID:37787768
- SPOM_SPBC17A3.05C: SPBC17A3.05cdelta (deletion, cell growth assay) PMID:37787768
- mug191: mug191delta (deletion, cell growth assay) PMID:37787768
- ctr1: ctr1delta (deletion, cell growth assay) PMID:37787768
- isp4: isp4delta (deletion, cell growth assay) PMID:37787768
- SPOM_SPAPB2B4.06: SPAPB2B4.06delta (deletion, cell growth assay) PMID:37787768
- mxr1: mxr1delta (deletion, cell growth assay) PMID:37787768
- ubp14: ubp14delta (deletion, cell growth assay) PMID:37787768
- sle1: sle1delta (deletion, cell growth assay) PMID:37787768
- naa40: naa40delta (deletion, cell growth assay) PMID:37787768
- cyc1: cyc1delta (deletion, cell growth assay) PMID:37787768
- SPOM_SPNCRNA.1306: SPNCRNA.1306+ (wild_type, Overexpression, cell growth assay) PMID:34984977
- utp16: utp16delta (deletion, cell growth assay) PMID:37787768
- rex1: rex1delta (deletion, cell growth assay) PMID:37787768
- icl1: icl1delta (deletion, cell growth assay) PMID:37787768
- ldb1: ldb1delta (deletion, cell growth assay) PMID:37787768
- zip2: zip2delta (deletion, cell growth assay) PMID:37787768
- adl1 (DNA ligase): adl1delta (deletion, cell growth assay) PMID:37787768
- int6: int6delta (deletion, cell viability assay) PMID:34984977
- upf2: upf2delta (deletion, cell growth assay) PMID:37787768
- pmc1: pmc1delta (deletion, cell growth assay) PMID:37787768
- mtg1: mtg1delta (deletion, cell growth assay) PMID:34984977
- tma20: tma20delta (deletion, cell growth assay) PMID:37787768
- sft1: sft1delta (deletion, cell growth assay) PMID:37787768
- iec1: iec1delta (deletion, cell growth assay) PMID:37787768
- trm10: trm10delta (deletion, cell growth assay) PMID:37787768
- alb1: alb1delta (deletion, cell growth assay) PMID:37787768
- tyw1: tyw1delta (deletion, cell viability assay) PMID:34984977
- ser2: ser2delta (deletion, cell growth assay) PMID:37787768
- chp1: chp1delta (deletion, cell growth assay) PMID:37787768
- mam4: mam4delta (deletion, cell growth assay) PMID:37787768
- SPOM_SPCC191.10: SPCC191.10delta (deletion, cell growth assay) PMID:37787768
- hrd1: hrd1delta (deletion, cell growth assay) PMID:37787768
- iec3: iec3delta (deletion, cell growth assay) PMID:37787768
- ubx2: ubx2delta (deletion, cell growth assay) PMID:37787768
- SPOM_SPCC794.03: SPCC794.03delta (deletion, cell growth assay) PMID:34984977
- mug161: mug161delta (deletion, cell viability assay) PMID:34984977
- SPOM_SPNCRNA.177: SPNCRNA.177+ (wild_type, Overexpression, cell growth assay) PMID:34984977
- SPOM_SPAC6B12.14C: SPAC6B12.14cdelta (deletion, cell growth assay) PMID:37787768
- rpl2301: rpl2301delta (deletion, cell growth assay) PMID:37787768
- mrx11: mrx11delta (deletion, cell growth assay) PMID:37787768
- rpl2002: rpl2002delta (deletion, cell growth assay) PMID:37787768
- pac3 (proteasome assembly chaperone Pac3): pac3delta (deletion, cell growth assay) PMID:37787768
- upf3 (protein upf3): upf3delta (deletion, cell growth assay) PMID:37787768
- ksp1: ksp1delta (deletion, cell growth assay) PMID:34984977
- SPOM_SPBP4H10.17C: SPBP4H10.17cdelta (deletion, cell growth assay) PMID:37787768
- syj1: syj1delta (deletion, cell growth assay) PMID:37787768
- ubi2: ubi2delta (deletion, cell growth assay) PMID:37787768
- cnt5: cnt5delta (deletion, cell growth assay) PMID:37787768
- cbf12: cbf12delta (deletion, cell growth assay) PMID:37787768
- mfs2: mfs2delta (deletion, cell growth assay) PMID:37787768
- cgs2: cgs2delta (deletion, cell growth assay) PMID:37787768
- ssn6: ssn6delta (deletion, cell growth assay) PMID:37787768
- tsf1: tsf1delta (deletion, cell growth assay) PMID:37787768
- dus3: dus3delta (deletion, cell growth assay) PMID:37787768
- knd1: knd1delta (deletion, cell growth assay) PMID:37787768
- omt3: omt3+ (wild_type, Overexpression, cell growth assay) PMID:34984977
- rps402: rps402delta (deletion, cell growth assay) PMID:37787768
- SPOM_SPNCRNA.989: SPNCRNA.989+ (wild_type, Overexpression, cell growth assay) PMID:34984977
- ctu1: ctu1delta (deletion, cell growth assay) PMID:37787768
- lon1: lon1delta (deletion, cell growth assay) PMID:37787768
- dal81: dal81delta (deletion, cell growth assay) PMID:37787768
- pnk1: pnk1delta (deletion, cell growth assay) PMID:37787768
- abp2: abp2delta (deletion, cell growth assay) PMID:34984977
- hhf1: hhf1delta (deletion, cell growth assay) PMID:37787768
- ufd2: ufd2delta (deletion, cell growth assay) PMID:37787768
- ubr11: ubr11delta (deletion, cell growth assay) PMID:37787768
- SPOM_SPNCRNA.1088: SPNCRNA.1088+ (wild_type, Overexpression, cell growth assay) PMID:34984977
- rad25 (14-3-3 protein Rad25): rad25delta (deletion, cell growth assay) PMID:37787768
- gud1: gud1delta (deletion, cell growth assay) PMID:37787768
- ysp2: ysp2delta (deletion, cell growth assay) PMID:37787768
- rpb9 (DNA-directed RNA polymerase II core subunit Rpb9): rpb9delta (deletion, cell growth assay) PMID:37787768
- dsk1 (SR protein-specific kinase Dsk1): dsk1delta (deletion, cell growth assay) PMID:37787768
- sce3: sce3delta (deletion, cell growth assay) PMID:34984977
- SPOM_SPAC22H10.02: SPAC22H10.02delta (deletion, cell growth assay) PMID:37787768
- rps2202: rps2202delta (deletion, cell growth assay) PMID:37787768
- klp3: klp3delta (deletion, cell growth assay) PMID:37787768
- gpl1: gpl1delta (deletion, cell growth assay) PMID:37787768
- SPOM_SPBC56F2.05C: SPBC56F2.05cdelta (deletion, cell growth assay) PMID:37787768
- SPOM_SPNCRNA.1651: SPNCRNA.1651((-9)-95) (partial_nucleotide_deletion, Overexpression, cell growth assay) PMID:34984977
- pcf3: pcf3delta (deletion, cell growth assay) PMID:37787768
- prl12: prl12+ (wild_type, Overexpression, cell growth assay) PMID:34984977
- dsc4: dsc4delta (deletion, cell growth assay) PMID:37787768
- SPOM_SPAPB24D3.08C: SPAPB24D3.08cdelta (deletion, cell growth assay) PMID:37787768
- avl9: avl9delta (deletion, cell growth assay) PMID:37787768
- cmc2: cmc1delta (deletion, cell growth assay) PMID:37787768
- SPOM_SPCC63.06: wdr89delta (deletion, cell growth assay) PMID:37787768
- SPOM_SPNCRNA.253 (ncRNA): SPNCRNA.253delta (deletion, cell growth assay) PMID:34984977
- SPOM_SPAC607.07C: SPAC607.07cdelta (deletion, cell growth assay) PMID:37787768
- pka1: pka1delta (deletion, cell growth assay) PMID:37787768; pka1delta (deletion, cell growth assay) PMID:34086083
- dcd1: dcd1delta (deletion, cell growth assay) PMID:37787768
- agn2: agn2delta (deletion, cell growth assay) PMID:37787768
- pth1: pth1delta (deletion, cell growth assay) PMID:37787768
- pab1: pab1delta (deletion, cell growth assay) PMID:37787768
- ubi1: ubi1delta (deletion, cell growth assay) PMID:37787768
- SPOM_SPNCRNA.941: SPNCRNA.941(145-922) (partial_nucleotide_deletion, Overexpression, cell growth assay) PMID:34984977
- rps101: rps101delta (deletion, cell growth assay) PMID:37787768
- puf6 (Puf family RNA-binding protein Puf6): puf6delta (deletion, cell growth assay) PMID:37787768
- ani1: ani1delta (deletion, cell growth assay) PMID:37787768
- fft1: fft1delta (deletion, cell growth assay) PMID:37787768
- nrl1: nrl1delta (deletion, cell growth assay) PMID:37787768
- mug114: mug114delta (deletion, cell growth assay) PMID:37787768
- SPOM_SPAC22F8.03C: SPAC22F8.03cdelta (deletion, cell growth assay) PMID:37787768
- acl2: acl2delta (deletion, cell growth assay) PMID:37787768
- tsr401: tsr401delta (deletion, cell growth assay) PMID:37787768
- atp20: atp20delta (deletion, cell growth assay) PMID:37787768
- SPOM_SPAC212.02: SPAC212.02delta (deletion, cell growth assay) PMID:37787768
- png3: png3delta (deletion, cell growth assay) PMID:37787768
- rpl2801: rpl2801delta (deletion, cell growth assay) PMID:37787768
- dca7: dca7delta (deletion, cell growth assay) PMID:37787768
- ecm33: ecm33delta (deletion, cell growth assay) PMID:37787768
- SPOM_SPCC736.02: SPCC736.02delta (deletion, cell growth assay) PMID:37787768
- sdh1: sdh1delta (deletion, cell viability assay) PMID:34984977; sdh1delta (deletion, cell growth assay) PMID:37787768
- pph3: pph3delta (deletion, cell growth assay) PMID:37787768
- SPOM_SPNCRNA.1073: SPNCRNA.1073+ (wild_type, Overexpression, cell growth assay) PMID:34984977
- SPOM_SPNCRNA.819: SPNCRNA.819+ (wild_type, Overexpression, cell growth assay) PMID:34984977
- med1 (mediator complex subunit Med1): med1delta (deletion, cell growth assay) PMID:37787768
- rps1102: rps1102delta (deletion, cell growth assay) PMID:37787768
- rpl102: rpl102delta (deletion, cell growth assay) PMID:37787768
- ham1: ham1delta (deletion, cell growth assay) PMID:37787768
- SPOM_SPBC1711.09C: SPBC1711.09cdelta (deletion, cell growth assay) PMID:37787768
- SPOM_SPBC21B10.15: SPBC21B10.15delta (deletion, cell growth assay) PMID:37787768
- pcf2: pcf2delta (deletion, cell growth assay) PMID:37787768
- fmd2: fmd2delta (deletion, cell growth assay) PMID:37787768
- SPOM_SPNCRNA.284: SPNCRNA.284+ (wild_type, Overexpression, cell growth assay) PMID:34984977
- spf31: spf31delta (deletion, cell growth assay) PMID:37787768
- tsc1: tsc1delta (deletion, cell growth assay) PMID:37787768
- ada1: ada1delta (deletion, cell growth assay) PMID:37787768
- SPOM_SPCC63.13: SPCC63.13delta (deletion, cell growth assay) PMID:37787768
- yak3: yak3delta (deletion, cell growth assay) PMID:37787768
- cyp4: cyp4delta (deletion, cell growth assay) PMID:37787768
- acl1: acl1delta (deletion, cell growth assay) PMID:37787768
- dpb4: dpb4delta (deletion, cell growth assay) PMID:37787768
- cid12: cid12delta (deletion, cell growth assay) PMID:37787768
- sre2: sre2delta (deletion, cell growth assay) PMID:37787768
- ncs1: ncs1delta (deletion, cell growth assay) PMID:37787768
- dcn1: dcn1delta (deletion, cell growth assay) PMID:37787768
- mik1: mik1delta (deletion, cell growth assay) PMID:37787768
- hal4: hal4delta (deletion, cell growth assay) PMID:37787768
- nup60: nup60delta (deletion, cell growth assay) PMID:37787768
- sme2: sme2(9-528) (partial_nucleotide_deletion, Overexpression, cell growth assay) PMID:34984977
- moc3: moc3delta (deletion, cell viability assay) PMID:34984977; moc3delta (deletion, cell growth assay) PMID:37787768
- rpl3702: rpl3702delta (deletion, cell growth assay) PMID:37787768
- SPOM_SPBC1604.12: SPBC1604.12delta (deletion, cell growth assay) PMID:37787768
- SPOM_SPBC16H5.12C: SPBC16H5.12cdelta (deletion, cell growth assay) PMID:37787768
- nts1: nts1delta (deletion, cell growth assay) PMID:37787768
- ccq1: ccq1delta (deletion, cell growth assay) PMID:37787768
- bmt2 (rRNA (adenine) methyltransferase Bmt2): bmt2delta (deletion, cell growth assay) PMID:37787768
- est1: est1delta (deletion, cell growth assay) PMID:37787768
- SPOM_SPNCRNA.93: SPNCRNA.93+ (wild_type, Overexpression, cell growth assay) PMID:34984977
- tif213: tif213delta (deletion, cell growth assay) PMID:34984977
- mex67: mex67delta (deletion, cell growth assay) PMID:37787768
- rpa34: rpa34delta (deletion, cell growth assay) PMID:37787768
- rpl1201: rpl1201delta (deletion, cell growth assay) PMID:37787768
- SPOM_SPAC1F7.10: SPAC1F7.10delta (deletion, cell growth assay) PMID:37787768
- SPOM_SPAC694.02: SPAC694.02delta (deletion, cell growth assay) PMID:34984977
- ndk1: ndk1delta (deletion, cell viability assay) PMID:34984977
- mde7: mde7delta (deletion, cell growth assay) PMID:37787768
- SPOM_SPBPB7E8.02: SPBPB7E8.02delta (deletion, cell growth assay) PMID:37787768
- med6: med6delta (deletion, cell growth assay) PMID:37787768
- SPOM_SPAC23D3.03C: SPAC23D3.03cdelta (deletion, cell growth assay) PMID:34984977
- spt6: spt6delta (deletion, cell growth assay) PMID:37787768
- SPOM_SPNCRNA.996: SPNCRNA.996+ (wild_type, Overexpression, cell growth assay) PMID:34984977
- sck2: sck2delta (deletion, cell growth assay) PMID:34984977; sck2delta (deletion, cell growth assay) PMID:37787768
- SPOM_SPNCRNA.808: SPNCRNA.808((-7)-150) (partial_nucleotide_deletion, Overexpression, cell growth assay) PMID:34984977; SPNCRNA.808delta (deletion, cell growth assay) PMID:34984977; SPNCRNA.808+ (wild_type, Overexpression, cell growth assay) PMID:34984977
